mir-128
Mus musculus, miEAA, miRBase Family precursor

microRNAs (2):
- mmu-mir-128-1
- mmu-mir-128-2
